Organism: Homo sapiens
Source: Alliance of Genome Resources disease annotations
Evidence codes: IAGP association of genotype and phenotype

Associated genes (1):
- ZBTB18 (zinc finger and BTB domain containing 18): implicated, IAGP

Disease: autosomal dominant intellectual developmental disorder 22
An autosomal dominant intellectual developmental disorder that has material basis in an autosomal dominant mutation of the ZBTB18 gene on chromosome 1q44.
Identifier: DOID:0070052
Synonyms: autosomal dominant mental retardation 22; autosomal dominant non-syndromic intellectual disability 22; intellectual disability, autosomal dominant 22; MRD22
Parent terms: is a autosomal dominant intellectual developmental disorder; is a chromosomal deletion syndrome; is a Multiple Abnormalities
